Organism: Homo sapiens
Source: Probes & Drugs

Targets (19):
- MAPK1 (mitogen-activated protein kinase 1): biochemical pActivity 4.58
- PKM (pyruvate kinase M1/2): biochemical pActivity 4.75
- TDP1 (tyrosyl-DNA phosphodiesterase 1): biochemical pActivity 5.1
- CYP3A4 (cytochrome P450 family 3 subfamily A member 4): biochemical pActivity 4.8
- L3MBTL1 (L3MBTL histone methyl-lysine binding protein 1): biochemical pActivity 5.6
- TGR: biochemical pActivity 4.4
- APEX1 (apurinic/apyrimidinic endodeoxyribonuclease 1): biochemical pActivity 4.85
- HPGD (15-hydroxyprostaglandin dehydrogenase): biochemical pActivity 4.85
- POLB (DNA polymerase beta): biochemical pActivity 5.1
- FBXO3 (F-box protein 3): biochemical pActivity 4.75
- AGRA: biochemical pActivity 4.51
- KMT2A (lysine methyltransferase 2A): biochemical pActivity 4.57
- FFP: biochemical pActivity 5.0
- RORC (RAR related orphan receptor C): biochemical pActivity 5.08
- PHKA2 (phosphorylase kinase regulatory subunit alpha 2): biochemical pActivity 4.75
- MEN1 (menin 1): biochemical pActivity 4.57
- MAPT (microtubule associated protein tau): biochemical pActivity 5.03
- ALDH1A1 (aldehyde dehydrogenase 1 family member A1): biochemical pActivity 4.62
- RECQL (RecQ like helicase): biochemical pActivity 4.45

Compound: EMODIC ACID
